PD091253
Homo sapiens, Probes & Drugs

Targets (4):
- OPRD1 (opioid receptor delta 1): cellular pActivity 5.97
- OPRK1 (opioid receptor kappa 1): cellular pActivity 7.4
- OPRL1 (opioid related nociceptin receptor 1): cellular pActivity 9.15
- OPRM1 (opioid receptor mu 1): cellular pActivity 6.87
